# RAP1B

Organism: Homo sapiens
Source: miEAA, NPInter mature

microRNAs (84):
hsa-miR-101-3p, hsa-miR-1233-3p, hsa-miR-1260a, hsa-miR-1260b, hsa-miR-1278, hsa-miR-128-3p, hsa-miR-1283, hsa-miR-1284, hsa-miR-129-1-3p, hsa-miR-129-2-3p, hsa-miR-130a-3p, hsa-miR-130b-3p, hsa-miR-1323, hsa-miR-135a-5p, hsa-miR-135b-3p, hsa-miR-154-3p, hsa-miR-155-3p, hsa-miR-181a-3p, hsa-miR-181b-5p, hsa-miR-181c-3p, hsa-miR-181d-5p, hsa-miR-183-3p, hsa-miR-188-3p, hsa-miR-197-3p, hsa-miR-2276-3p,
hsa-miR-23a-3p, hsa-miR-23b-3p, hsa-miR-23c, hsa-miR-25-3p, hsa-miR-27a-3p, hsa-miR-27b-3p, hsa-miR-299-3p, hsa-miR-29a-3p, hsa-miR-29b-2-5p, hsa-miR-29c-3p, hsa-miR-300, hsa-miR-302c-3p, hsa-miR-302f, hsa-miR-30d-3p, hsa-miR-30e-3p, hsa-miR-31-3p, hsa-miR-3119, hsa-miR-3130-3p, hsa-miR-3140-3p, hsa-miR-3143, hsa-miR-3146, hsa-miR-3158-3p, hsa-miR-3163, hsa-miR-3167, hsa-miR-3188,
hsa-miR-32-3p, hsa-miR-3200-3p, hsa-miR-363-3p, hsa-miR-367-3p, hsa-miR-374a-3p, hsa-miR-374b-3p, hsa-miR-376c-3p, hsa-miR-381-3p, hsa-miR-382-3p, hsa-miR-424-3p, hsa-miR-4262, hsa-miR-4275, hsa-miR-4282, hsa-miR-466, hsa-miR-494-3p, hsa-miR-499a-3p, hsa-miR-500a-3p, hsa-miR-501-3p, hsa-miR-502-3p, hsa-miR-507, hsa-miR-520d-3p, hsa-miR-524-3p, hsa-miR-532-3p, hsa-miR-548o-3p, hsa-miR-557,
hsa-miR-593-3p, hsa-miR-606, hsa-miR-617, hsa-miR-653-5p, hsa-miR-758-3p, hsa-miR-767-3p, hsa-miR-92a-1-5p, hsa-miR-92b-3p, hsa-miR-938
